Gene list: EPI-1578-1 (EIF4EBP1)
Species: Homo sapiens
Database: Harmonizome dataset NURSA Protein Complexes
Set type: protein complex
Association: protein-protein complex associations by identification of protein in complex recovered using IP-MS
Measurement: protein complex by immuno-precipitation followed by mass spectrometry

Genes (36):
- VIM (vimentin)
- DDX39A (DExD-box helicase 39A)
- EIF4A3 (eukaryotic translation initiation factor 4A3)
- TUBB2A (tubulin beta 2A class IIa)
- LOC100130283 (uncharacterized LOC100130283)
- TUBA1C (tubulin alpha 1c)
- EIF4A2 (eukaryotic translation initiation factor 4A2)
- RBBP7 (RB binding protein 7, chromatin remodeling factor)
- SYNE2 (spectrin repeat containing nuclear envelope protein 2)
- CBR1 (carbonyl reductase 1)
- TUBB4B (tubulin beta 4B class IVb)
- RASA2 (RAS p21 protein activator 2)
- IPO7 (importin 7)
- PSMC1 (proteasome 26S subunit, ATPase 1)
- HSPA9 (heat shock protein family A (Hsp70) member 9)
- DDX17 (DEAD-box helicase 17)
- TRIP13 (thyroid hormone receptor interactor 13)
- TUBA3E (tubulin alpha 3e)
- TNRC18 (trinucleotide repeat containing 18)
- UBQLN1 (ubiquilin 1)
- THSD1 (thrombospondin type 1 domain containing 1)
- HSPA8 (heat shock protein family A (Hsp70) member 8)
- PSMC6 (proteasome 26S subunit, ATPase 6)
- PCBP1 (poly(rC) binding protein 1)
- PSMA1 (proteasome 20S subunit alpha 1)
- UBA52 (ubiquitin A-52 residue ribosomal protein fusion product 1)
- UBQLN4 (ubiquilin 4)
- PRPF40A (pre-mRNA processing factor 40A)
- EXOSC4 (exosome component 4)
- MRPL43 (mitochondrial ribosomal protein L43)
- HSPA6 (heat shock protein family A (Hsp70) member 6)
- HSPB1 (heat shock protein family B (small) member 1)
- TUBB6 (tubulin beta 6 class V)
- TUBB (tubulin beta class I)
- PCBP2 (poly(rC) binding protein 2)
- HSPA5 (heat shock protein family A (Hsp70) member 5)
